Organism: Homo sapiens
Source: miEAA, GO Annotations indirect mature

microRNAs (1):
hsa-miR-16-5p

microRNA set: hyaluronoglucuronidase activity (GO:0033906)
